# regulation of ventricular cardiac muscle cell membrane depolarization (GO:0060373)

Organism: Mus musculus
Source: miEAA, GO Annotations indirect mature

microRNAs (38):
mmu-miR-122-5p, mmu-miR-144-3p, mmu-miR-149-5p, mmu-miR-15a-5p, mmu-miR-16-1-3p, mmu-miR-17-5p, mmu-miR-181a-5p, mmu-miR-181b-5p, mmu-miR-181c-5p, mmu-miR-181d-5p, mmu-miR-19b-3p, mmu-miR-1a-3p, mmu-miR-206-3p, mmu-miR-21a-5p, mmu-miR-222-3p, mmu-miR-301b-3p, mmu-miR-3065-5p, mmu-miR-324-3p, mmu-miR-329-3p, mmu-miR-340-5p, mmu-miR-342-3p, mmu-miR-362-3p, mmu-miR-377-3p, mmu-miR-425-5p, mmu-miR-466f-3p,
mmu-miR-466i-3p, mmu-miR-466m-3p, mmu-miR-466o-3p, mmu-miR-466q, mmu-miR-467f, mmu-miR-503-3p, mmu-miR-669c-3p, mmu-miR-672-3p, mmu-miR-7212-3p, mmu-miR-7b-5p, mmu-miR-8118, mmu-miR-877-3p, mmu-miR-9-5p
